# positive regulation of synaptic assembly at neuromuscular junction

Organism: Drosophila melanogaster
Source: Gene Ontology annotations
Aspect: biological process
Evidence codes: IDA direct assay; IEA electronic annotation; IGI genetic interaction; IMP mutant phenotype

Any process that activates or increases the frequency, rate or extent of synaptic assembly at neuromuscular junction.

Genes annotated directly (45):
- Abp1 (Actin binding protein 1): involved in, IMP PMID:24841972
- Ank2 (Ankyrin 2): involved in, IMP PMID:23390136
- Arfip (Arfaptin): involved in, IMP PMID:23596322
- Arp2 (Actin-related protein 2): involved in, IMP PMID:24841972
- Arp3 (Actin-related protein 3): involved in, IMP PMID:24841972
- btl (breathless): involved in, IGI with Smn PMID:21300852; IEA
- cac (cacophony): involved in, IMP PMID:12896973
- caz (cabeza): involved in, IMP PMID:24497576
- CG42638 (uncharacterized protein): involved in, IMP PMID:26387958
- cpb (capping protein beta): involved in, IMP PMID:24718988
- dlg1 (discs large 1): involved in, IMP PMID:19244343
- gbb (glass bottom boat): acts upstream of, IMP PMID:21041451
- htl (heartless): involved in, IGI with Smn PMID:21300852; IEA
- Mad (Mothers against dpp): involved in, IMP PMID:15046722; IMP PMID:19451277
- Med (Medea): involved in, IMP PMID:15046722
- mir-219 (mir-219 stem loop): involved in, IMP PMID:30528775
- mir-315 (mir-315 stem loop): involved in, IMP PMID:32107003
- mir-8 (mir-8 stem loop): involved in, IMP PMID:19915559; IMP PMID:24718988
- mnb (minibrain): involved in, IMP PMID:24977345
- mTor (mechanistic Target of rapamycin): involved in, IGI with Rheb PMID:22319582
- nmo (nemo): involved in, IMP PMID:19451277
- Octbeta2R (Octopamine beta2 receptor): involved in, IMP PMID:22553037
- Pak (p21-activated kinase): involved in, IMP PMID:19244343
- Pi3K92E (Phosphatidylinositol 3-kinase 92E): involved in, IDA PMID:17021175; IMP PMID:22319582
- Rac1 (Rac1): involved in, IGI with Vav PMID:35976098
- Rheb (Ras homolog enriched in brain): involved in, IMP PMID:22319582
- RhoGAP68F (Rho GTPase activating protein at 68F): involved in, IDA PMID:22110359
- RhoGAP92B (Rho GTPase activating protein at 92B): involved in, IMP PMID:21041451
- rictor (rapamycin-insensitive companion of Tor): involved in, IGI with Rheb PMID:22319582
- sax (saxophone): involved in, IMP PMID:15046722
- Sdc (Syndecan): involved in, IMP PMID:16476662
- Sec8 (Secretory 8): involved in, IMP PMID:16408305
- simj (simjang): involved in, IMP PMID:23644463
- Sin1 (SAPK-interacting protein 1): involved in, IGI with Rheb PMID:22319582; IMP PMID:22319582
- Smn (survival motor neuron): involved in, IGI with htl, btl PMID:21300852
- Snx16 (Sorting nexin 16): involved in, IGI with arr PMID:21464232; IGI with sgg PMID:21464232; IGI with Dad PMID:21464232; IGI with wit PMID:21464232; 1 more
- spas (spastin): involved in, IMP PMID:15242610
- stau (staufen): involved in, IMP PMID:24951879
- Synd (Syndapin): involved in, IMP PMID:19244343
- tkv (thickveins): involved in, IMP PMID:15046722; IMP PMID:23439121
- trio (trio): involved in, IMP PMID:20510858
- Trpml (Transient receptor potential cation channel, mucolipin): involved in, IMP PMID:26387958
- Vav (Vav guanine nucleotide exchange factor): involved in, IMP PMID:35976098
- wit (wishful thinking): involved in, IMP PMID:23439121
- wnd (wallenda): involved in, IDA PMID:30692130

Identifier: GO:0045887
Synonyms: up regulation of synaptic growth at neuromuscular junction; up-regulation of synaptic growth at neuromuscular junction; upregulation of synaptic growth at neuromuscular junction
Parent terms: is a regulation of synaptic assembly at neuromuscular junction; is a positive regulation of developmental growth; is a positive regulation of synapse assembly; is a positive regulation of neuromuscular junction development
Regulates: positively regulates synaptic assembly at neuromuscular junction
